# cerebellum vasculature morphogenesis

Organism: Xenopus laevis
Source: Gene Ontology annotations
Aspect: biological process
Evidence codes: ISO sequence orthology

The process in which the vasculature of the cerebellum is generated and organized.

Genes annotated directly (1):
- fzd4.S (frizzled class receptor 4 S homeolog): acts upstream of or within, ISO PMID:11044615

Identifier: GO:0061301
Parent terms: is a anatomical structure morphogenesis; part of cerebellum development; part of cerebellum vasculature development
